Organism: Candidozyma auris
Source: Gene Ontology annotations
Aspect: cellular component
Evidence codes: IEA electronic annotation

Genes annotated directly: located in, IEA (56):
- B9J08_000424
- B9J08_000619
- B9J08_000844
- B9J08_001039
- B9J08_001148
- B9J08_001190
- B9J08_001229
- B9J08_001281
- B9J08_001295
- B9J08_001393
- B9J08_001584
- B9J08_001702
- B9J08_001756
- B9J08_002063
- B9J08_002232
- B9J08_002303
- B9J08_002414
- B9J08_002439
- B9J08_002527
- B9J08_002528
- B9J08_002675
- B9J08_002706
- B9J08_002733
- B9J08_002742
- B9J08_002765
- B9J08_002920
- B9J08_003005
- B9J08_003240
- B9J08_003242
- B9J08_003253
- B9J08_003385
- B9J08_003394
- B9J08_003442
- B9J08_003488
- B9J08_003631
- B9J08_003727
- B9J08_003819
- B9J08_003930
- B9J08_004559
- B9J08_004798
- B9J08_004914
- B9J08_005299
- B9J08_005432
- CJI97_000424
- CJI97_000862
- CJI97_001211
- CJI97_001458
- CJI97_002072
- CJI97_002073
- CJI97_002820
- CJI97_003076
- CJI97_003460
- CJI97_004092
- CJI97_004253
- CJI97_004893
- CJI97_005493

Further genes annotated to more specific terms (50):
- B9J08_004706
- CJI97_005011
- CJI97_000627
- B9J08_000625
- CJI97_000059
- CJI97_000434
- B9J08_000567
- CJI97_001428
- CJI97_000538
- B9J08_005391
- CJI97_000057
- B9J08_004369
- CJI97_001057
- CJI97_004046
- B9J08_000536
- CJI97_004717
- CJI97_000148
- B9J08_004122
- B9J08_003977
- CJI97_005474
- B9J08_002633
- CJI97_000145
- CJI97_001342
- HSP60 (chaperone ATPase HSP60)
- CJI97_001419
- CJI97_003328
- CJI97_005222
- B9J08_001561
- B9J08_001264
- CJI97_004336
- B9J08_005505
- B9J08_000051
- CJI97_000976
- B9J08_004989
- B9J08_004927
- CJI97_002112
- CJI97_000572
- CJI97_004227
- CJI97_000111
- CJI97_004249
- B9J08_001240
- B9J08_002453
- B9J08_004519
- B9J08_000569
- B9J08_000328
- B9J08_004274
- B9J08_002755
- CJI97_002046
- B9J08_004912
- B9J08_000222

GO term: mitochondrion
A semiautonomous, self replicating organelle that occurs in varying numbers, shapes, and sizes in the cytoplasm of virtually all eukaryotic cells. It is notably the site of tissue respiration.
Identifier: GO:0005739
Synonyms: mitochondria
Parent terms: is a intracellular membrane-bounded organelle; part of cytoplasm
Child terms with annotated genes: mitochondrial envelope (40); mitochondrial matrix (11); mitochondrial protein-containing complex (8)
